Organism: Mus musculus
Source: Mouse Genome Informatics, Mammalian Phenotype annotations of single-gene genotypes

Genes whose perturbation gives this phenotype (6):
- Isl1 (ISL1 transcription factor, LIM/homeodomain): Isl1<tm1Tmj>/Isl1<tm1Tmj> PMID:14667410
- Lefty2 (left-right determination factor 2): Lefty2<tm2Hmd>/Lefty2<tm2Hmd> PMID:11703930
- Hand2 (heart and neural crest derivatives expressed 2): Hand2<tm1Dsr>/Hand2<tm1Dsr> PMID:9171826
- Gng5 (G protein subunit gamma 5): Gng5<tm1.1Rbs>/Gng5<tm1.1Rbs> PMID:24599258
- Foxh1 (forkhead box H1): Foxh1<tm1Jlw>/Foxh1<tm1Jlw> PMID:15363409
- Hand2os1 (Hand2, opposite strand 1): Hand2os1<em1Eno>/Hand2os1<em1Eno> PMID:27783597

Phenotype: absent heart right ventricle
missing the lower right chamber of the heart
Identifier: MP:0003872
Synonyms: absent pulmonary ventricle; absent right ventricle
Parent terms: is a abnormal heart right ventricle morphology
